Organism: Homo sapiens
Source: Enrichr library Rummagene transcription factors
Set type: gene sets mined from supplementary tables of open-access papers
Resource: https://rummagene.com/

Genes (226):
PLCB1 LAIR1 F10 SYK GBP5 ITGAL COL13A1 LILRB5 RNF182 TRPV4 ITGA2 ZNF341 ARHGEF6 RGS19 FCHSD2 AMPD3 E2F5 SECTM1 SLFN11 SIGLEC1 DRAM2 VMO1 ARFIP2 FGD2 RPS6KA1
SLFN13 SEPTIN1 TRPV1 MED4 SRGAP3 KCNK7 CD86 ZFYVE28 ZNF521 EPHB2 IKZF1 ALDH1L2 EBF1 BTK IL2RG CD72 GRAP2 SEMA4A DOCK2 LYNX1 SLC26A4 TRAF1 OSBP2 CTCFL CENATAC
LYNX1-SLURP2 GTF2IRD2B ARHGAP15 CABYR SCIMP ZNF2 U2SURP TMEM45A CYP27B1 VAV1 ARHGAP30 SLC9A5 SARDH BRSK1 FBLN7 RMI1 CA12 RASGEF1B MIGA1 MVB12B PLEKHG4 SASS6 SIGLEC16 USHBP1 SIGLEC24P
TRAF3IP3 HEYL TRMT10A DENND1C CD84 PTPN6 HRH1 SANBR LILRA4 FBXO43 VSIG4 HOXB6 ODAD1 ATG10 LILRA6 CNTNAP3 RASGRP2 SYNE3 ZIK1 LILRA2 CHRNA10 CYTH4 NCF2 ACAN HSPA1L
MTRR ARHGEF15 RNF150 TGFBRAP1 SIGLECL1 TBC1D10C TRPM2 FCGR3A GTF2IRD2 LYPD5 AGO1 FOLR3 DHRS13 SFR1 CYBB PDE9A ALPL TMEM79 CLHC1 CD300A DIO2 EDA2R MMP19 PSTPIP1 GAB3
IL15RA ADGRD1 APC2 TRPS1 PSAT1 HAS3 RARB GATA2 MYBL1 TOP3B LDLRAD4 LYSMD4 IRF8 MRPL42 SLC15A2 BIN2 CDK14 SIGLEC10 ZNF385A EMID1 ZAP70 FAM216A CSF3R SIGLEC11 MAPK7
PTGIS SLC8A1 CCDC171 P2RY6 ARMCX2 WDR73 KLC3 GALNT15 NCKAP1L LILRA1 TEK ZMYND10 FOLR2 NME6 FAM78B CD48 IL10RA CCDC88B B3GNT5 RIPK3 EGR3 EGFLAM LIMS1 ITGB2 LAIR2
DHCR7 KRT10 ARHGEF10L EDN1 DNAI4 FCGR3B STMN1 ATP2A1 MAP3K9 CARNS1 PSD4 CNTNAP3C ACSL5 PTK2B LCK MYO1G ADAM15 DNM3 IL33 LILRB1 LAG3 EFCAB11 FCHO1 EMB ARHGAP25
RASGRP3 ITGB7 DEF6 MOXD1 IL20RB CLEC4A FGR LILRA3 SLC6A12 CNTNAP3B RASGRP4 TBXAS1 IL1RN ARHGAP4 KIF6 LILRB2 PIK3R5 TNFRSF1B TNFAIP8 ARHGAP45 MSR1 ANGPT2 TMEM176B PTPN7 TAGAP
PDCD1LG2

Gene set: PMC4989457-13073 2016 339 MOESM3 ESM.xls-MITF SURVIVAL-hugo Id MITF
Study: PMC4989457
